Organism: Homo sapiens
Source: Enrichr library Virus-Host PPI P-HIPSTer 2020
Set type: human proteins that interact, or are predicted to interact, with a virus or viral protein
Resource: http://phipster.org/

Genes (15):
- ISG15 (ISG15 ubiquitin like modifier)
- GRB2 (growth factor receptor bound protein 2)
- YWHAB (tyrosine 3-monooxygenase/tryptophan 5-monooxygenase activation protein beta)
- YWHAQ (tyrosine 3-monooxygenase/tryptophan 5-monooxygenase activation protein theta)
- TP53 (tumor protein p53)
- UBA52 (ubiquitin A-52 residue ribosomal protein fusion product 1)
- CD8A (CD8 subunit alpha)
- BAG3 (BAG cochaperone 3)
- BRCA1 (BRCA1 DNA repair associated)
- UBB (ubiquitin B)
- GSK3B (glycogen synthase kinase 3 beta)
- YWHAZ (tyrosine 3-monooxygenase/tryptophan 5-monooxygenase activation protein zeta)
- NPM1 (nucleophosmin 1)
- TRIB3 (tribbles pseudokinase 3)
- YWHAG (tyrosine 3-monooxygenase/tryptophan 5-monooxygenase activation protein gamma)

Set: Middle East respiratory syndrome-related coronavirus nsp12 protein (gene: orf1ab)
